Organism: Mus musculus
Source: Gene Ontology annotations
Aspect: molecular function
Evidence codes: IBA biological aspect of ancestor; IDA direct assay; IEA electronic annotation; ISO sequence orthology

Genes annotated directly (2):
- Crh: enables, IDA (has input Crhr1; part of general adaptation syndrome) PMID:22992525; IDA (has input Crhr2; part of general adaptation syndrome) PMID:22992525; IDA (part of negative regulation of corticotropin secretion) PMID:27641503; IDA (has input Crhr1; part of social behavior; occurs in extracellular region) PMID:37669667; 3 more
- Ucn (urocortin): enables, IBA; ISO; IEA

GO term: corticotropin-releasing hormone activity
The action characteristic of corticotropin-releasing hormone (CRH), any of a number of peptides released by the mammalian hypothalamus into the hypophyseal-portal circulation in response to neural and/or chemical stimuli. Upon receptor binding, CRH increases the rate of corticotropin secretion by the anterior pituitary.
Identifier: GO:0017045
Synonyms: adrenocorticotropin-releasing hormone
Parent terms: is a hormone activity
